Module: recruitment of neutrophils (M132)
Species: Homo sapiens
Database: Blood transcription modules (Li and others, 2014)

Genes (11):
- CCR3 (C-C motif chemokine receptor 3)
- PROK2 (prokineticin 2)
- F2RL1 (F2R like trypsin receptor 1)
- GNG10 (G protein subunit gamma 10)
- FFAR2 (free fatty acid receptor 2)
- FPR2 (formyl peptide receptor 2)
- FPR1 (formyl peptide receptor 1)
- CXCR1 (C-X-C motif chemokine receptor 1)
- PTAFR (platelet activating factor receptor)
- HCAR3 (hydroxycarboxylic acid receptor 3)
- C5AR1 (complement C5a receptor 1)
